RUNX2
Homo sapiens, Harmonizome dataset JASPAR Predicted Transcription Factor Targets

runt-related transcription factor 2. This gene is a member of the RUNX family of transcription factors and encodes a nuclear protein with an Runt DNA-binding domain. This protein is essential for osteoblastic differentiation and skeletal morphogenesis and acts as a scaffold for nucleic acids and regulatory factors involved in skeletal gene expression. The protein can bind DNA both as a monomer or, with more affinity, as a subunit of a heterodimeric complex. Mutations in this gene have been associated with the bone development disorder cleidocranial dysplasia (CCD). Transcript variants that encode different protein isoforms result from the use of alternate promoters as well as alternate splicing. [provided by RefSeq, Jul 2008] (NCBI Entrez Gene Database, 860)

Link: http://www.ncbi.nlm.nih.gov/gene/860
Set type: transcription factor
Association: target gene-transcription factor associations predicted using known transcription factor binding site motifs
Measurement: association by computational motif search

Genes (1448):
KRTAP10-9, SIGLEC14, PDGFRB, PAK4, STC2, FIGNL2, CCL11, FASN, LAIR1, NCAPD3, SPEN, H3C11, FABP6, PEG3, RARS2, CLU, TSKS, TMEM154, LY6H, SCGB1D1, RAB36, NUTF2, IPPK, STX17, ACTR3C,
DLC1, FCHO1, PI4KA, UPK3B, EMC9, MAPKBP1, SLC11A1, CST7, VPS8, ANKRD13A, RAB40A, ZNF595, C3orf70, NUTM2F, FCN2, RNPS1, SLC23A3, IGLL1, TVP23A, DOHH, PRR9, POMC, GRAMD2B, TBK1, HNRNPA1L2,
MOV10L1, SYNC, PSMB8, LAMP2, ZNF675, LAMTOR4, ICAM5, RDH14, PABIR3, PGBD1, MAGEA10, UBE2J1, DRC12, C14orf39, ST6GALNAC3, TFDP3, GBP5, CRLF3, CLDN22, SERPINA11, CALHM1, METTL23, GID4, KIF7, MS4A5,
DPEP1, MAGEA11, SLC16A5, MAL2, HAPLN4, CCKAR, LGALS9C, GHRL, SULT1A4, ZBTB7C, SAMD12, NOTO, LARP4B, ATP5MJ, QNG1, ADORA3, FLT4, DISC1, PTCD2, MAT2B, ANKS4B, DISP1, RC3H1, COL6A2, RDH13,
ITGB1BP2, SHANK1, RUNX2, C22orf42, ARIH2OS, NOMO2, KRTAP5-2, NUDT6, PTPN20, ELL3, PLIN5, DIDO1, YIPF7, LMLN, IDO1, TMEM52, ENPP1, HAUS1, TMEM45B, ST6GALNAC1, WARS2, PPIAL4C, PWP1, SLC35H1, USP2,
GATC, SF3A3, KCNA3, KHDC1L, THAP6, UBL5, CDKL5, TRPV6, CDR2L, ATG12, ZMAT5, MIPOL1, NPSR1, KRTAP5-10, CD2, ALDH3B2, FRMD8, ZNF671, LCA5, MAPKAP1, MUSTN1, ARL2BP, PLSCR3, GGTLC2, NUTM2G,
MS4A15, SPIN3, LSMEM1, PIP, C15orf62, SERPINB2, SLC5A11, PARP12, DNAJB13, LACC1, BUD23, CABP5, FASTKD5, ZNF331, PDLIM3, ZNF398, SPINK7, KLHL23, UBA1, NOSTRIN, SAA1, CCDC68, KCNJ1, SELENOO, NIPAL2,
NMT1, KRTAP22-2, KLHDC3, JARID2, SPEF2, CD72, AVPR2, ANXA13, LY6G6C, TNPO2, EDEM3, SLC2A2, ZNF415, CLDN8, STX2, OSCAR, DDAH2, ADAMTSL4, MGST1, TGM3, CALN1, TSPAN14, ATP11A, TMEM39A, PLEKHG6,
KIR2DS1, STH, PTGIS, LARP1, AS3MT, SPATA16, PPIAL4G, IBSP, EIF4EBP3, COPS5, IFIT1B, ACSL1, CMAS, PPIG, ZNF287, PTGS1, DSG4, POM121L12, PSMD9, IFNW1, TMEM236, PROCA1, PDS5B, GNG12, NEK6,
HAGHL, NUP214, SNRNP27, VHLL, XAGE3, ANKDD1A, SSH1, SLC23A2, C3orf52, TEX35, VPS11, PDCD5, ATXN3, JPH2, UBE2QL1, SPATA31H1, MAGED4B, WNT1, SPG21, MEGF11, CDC25A, KRTAP12-1, ODAPH, GOT1L1, SHROOM3,
LEPROTL1, RABEP1, USF3, PRAM1, HPS1, TXNL1, SEC31A, MGLL, NUDT5, MTF2, TDRD3, MMP11, DDTL, KALRN, GBP7, IGFBP7, TNFRSF9, FCGR2C, FAM163B, NDUFAF6, FAABTP, MRPS12, WFIKKN1, KCTD7, IGSF11,
VEGFA, ABHD12, TMEM169, SYNPO, ATXN3L, SCGB1A1, UBP1, NFRKB, BRS3, PHC2, SFTPB, STX1B, TRARG1, CD1C, EFCAB3, ZNF302, CT45A6, ARHGEF16, CSDC2, SSX4B, TRPC7, KRT10, SMURF1, BICRA, TBC1D5,
TAS2R13, CSH1, NAA16, PLCE1, SYNGR2, FITM2, HSPB9, GARIN1A, CLCF1, SHISAL2A, SWSAP1, SERPINB6, XAGE2, AGAP4, EXD2, SMYD2, CDHR2, SCAMP5, MIR1-1HG, RASSF4, A1BG, CX3CR1, C1orf141, CFAP95, LOC391322,
DEFB132, GLT6D1, PEX6, TAF1, GUK1, SPP1, SCN5A, COA7, DELE1, CUL2, ANTXR1, FAM114A1, ANO2, RABEPK, SMN2, CD22, PDZD2, AADACL2, COL15A1, BAAT, CRIPTO, PTGFR, ZBED1, SYP, SEMA3E,
VGLL1, DDT, TNFSF14, L3MBTL1, FHIT, NHSL3, PPIP5K1, PDE6D, ADAM8, ARSB, DNAAF8, ABHD4, MGRN1, SPMIP10, LRRTM2, PSMB11, LINC02694, RBM5, TMEM42, LGALS9B, NR1I2, ANGPTL4, ATF1, CD8B, MRPS35,
PGBDF, ABCG1, NSL1, MRPL1, PLXNB2, DLEC1, IFITM3, CKAP2, ZPLD1, CLEC10A, ABTB3, YBX1, GSE1, AP3S2, KCNA6, CXCR1, C2CD4D, MGMT, SKIC3, DPH7, ZNF837, AGAP5, ITPKA, PSEN1, MYH13,
ABCC11, KRTAP6-3, RRAD, SERPINB5, CCT3, ZNF85, KRT77, CALHM5, KIAA1671, CLN5, CCL14, MYOM3, CLIC5, PPP1R3B, FXYD1, SFTPA1, CAPN9, TPR, CC2D2B, SLC26A3, BBC3, CHST5, EEF1AKMT1, COIL, POLA1,
PLEKHB1, DBN1, NRG3, SCAP, KCNN4, CHURC1-FNTB, ZNF200, FOXD4L1, ASIC2, SLC25A2, C16orf89, BAG6, NEK7, TMEM183BP, ATP1A1, PALM2AKAP2, PPP1R2, C1QTNF1, CTTN, KIF25, CGB3, SNRNP40, DCTN1, RPN2, POLR2D,
ALDOC, UGT3A1, SPATA8, NUDT16, CEP85L, TIAM2, CXCR3, ITIH1, MBL2, PHGR1, PCBP2, RAB39A, CES3, NRL, TKT, FOSB, CARD14, ZNF546, TLE2, UTP14C, PPIAL4F, SMAD4, NKAPD1, GNAI2, POLR3A,
RORC, TEKT2, RHPN1, SLC14A1, ACSM6, TSLIG3A, CLCC1, HCK, GP6, NODAL, TUBGCP5, VPS52, SLC7A4, JHY, RPH3AL, ABHD16A, TSPYL1, ALDH18A1, MSI2, HINT1, KGD4, COMT, CENATAC, CCDC140, ADGRG7,
TMEM120B, COPS4, ESRRB, KLHL4, DYNC1I2, HTRA2, ZP3, SLAMF8, ABL2, B3GAT3, DAB2IP, MFHAS1, ARL14EP, RBFA, KIR2DS4, TOP2A, PEF1, SCMH1, RGPD8, TTC5, SPN, ZNF256, AKT3, TENT4A, EFS,
MEI1, MED1, STX11, SHF, VSTM2L, SPTBN4, ZCCHC17, PSD3, GLIS1, ALOX15B, PHKG1, SCN4A, PRRG1, SPATA31G1, CCDC125, ABCA2, FHL2, SH3BP2, CD14, SLC39A5, TMEM18, TMEM70, HEATR9, TRAPPC3L, DHX36,
COPG2, RAPSN, CUL7, AKAP12, IL17RE, MPIG6B, ITK, TSBP1, LSR, FBXO33, G6PC3, TRPV4, RASGRF1, CD34, CSNK1E, STPG1, GORASP2, FOXN1, RAD51C, TMEM44, PCP4, RTP5, ERICH5, EIF2D, CCDC116,
RAP1GAP2, ATP6V1C1, UTP25, CES5A, CT45A1, ANXA8L1, ZDHHC11, BEST1, FBXO25, ARAP1, GPR137, SLC25A21, PPFIBP1, SIRAL1, BCL6, ANKRD13B, SELPLG, ALDH9A1, LGALS9, NLRP12, PRM1, CCER1, SCARA5, GTF2IRD1, NUDCD1,
NAA50, CCDC181, ELK3, SLC22A9, CSN1S1, LGALS13, VAC14, SIN3A, CHRNB3, PAXX, SLC31A1, LRRC3B, LCLAT1, PUM3, CYFIP1, COMMD5, ENOX1, VEPH1, ODAD4, SIGLEC15, NUP188, NCR1, SIRPB1, NAA80, VPS18,
ADAD2, DUSP10, SULT1A3, UROC1, FCGR2B, SLC44A2, ZNF274, MGAT4A, RPL6, GCOM1, SPATC1L, C11ORF48, TC2N, RAB5B, FGL1, CBY3, ARID3B, DYNC1I1, GRIA4, MRE11, PRCC, SPIDR, NDUFB11, GALC, PPHLN1,
IRF7, LRRC8A, GBA1, ADAM18, CLEC7A, ADAM28, APOL6, DCST1, CEACAM1, PAIP1, MCMDC2, MOG, PLBD1, IFNA2, TACC1, ACSS2, B4GALNT2, SPMIP8, RFT1, SELENOH, CACNB2, LHFPL7, NLRP11, SENP2, SLC44A4,
MFAP4, RCCD1, STARD10, SGK2, NLRP8, SH2D5, PLPPR1, CRNKL1, ZC3H12D, ZFAT, GZMB, NGLY1, ATP6V1B1, GSX2, INSYN2B, PAX8, TTLL10, TIMM44, RBM19, NMB, IFIT3, MRPL35, PRDM11, ERO1B, TAF6L,
ZNF781, IFITM5, PARPBP, HACL1, RHBDF2, GLUL, OTUD7B, RANBP6, GLRX3, WFDC6, CAPSL, GRHL3, SMARCC1, MROH6, USP6NL, IKBKG, TMEM234, CIC, TMC7, CACNA2D4, CAVIN2, BTG4, SLC13A3, TPRA1, SYNM,
CEACAM4, MCF2, MAGEL2, PTPRR, LOC100132146, XKR3, HTR3C, PTCD1, DIAPH3, TIPARP, SGTB, MYD88, ACTMAP, STRC, KCNK7, AGPS, TSC22D3, GARIN3, CSPP1, PAEP, YTHDC1, GPR146, CHI3L2, S100A5, GNS,
DPT, GLT1D1, TOM1, SETD1A, SLC25A41, PPP1R12A, CTAGE1, CLEC5A, RMND5A, VPS4B, ANXA8, ZNF26, OLFM4, CSGALNACT1, RTL8B, CAST, HSPA14, PCSK5, C2CD2, FBXW11, NSMCE1, SPINK6, DPP8, COL6A3, DGAT2,
PSAP, WFDC11, SEC14L1, HIRIP3, NLRP3, GPRC5A, FGR, UNC5CL, SLC26A11, DEFA4, SNAPIN, EI24, PRKG2, TOM1L1, CCL23, FMO1, NAV2, CCL20, NIF3L1, SERTAD1, SEMA6D, TBCE, SLC3A1, KCNIP1, PLA2G4B,
RBM23, PHACTR3, RIMBP2, NDUFA3, CD160, POLR1E, MINPP1, FGD3, PRMT2, FARSA, NAA60, AGPAT4, SH3YL1, MTHFD1L, UBA52, SPAM1, NRG1, SOST, SHD, SUSD3, PITX2, RAC1, EIF4E3, CALHM3, CLPSL1,
GET1, IP6K2, CGB7, KRTAP10-5, METTL8, CCDC50, CLDN18, ALDOA, SLC43A2, TICAM1, C1R, ATP1A3, ZNF429, XCL2, SLC24A5, SLC25A14, GLCCI1, PRUNE1, EFL1, RTP1, SYS1, UCKL1, ACP5, ZNF417, C2CD5,
DEFA1, EPB41L5, IRAG1, SORL1, ZFYVE16, RPL32, DBNDD1, ERGIC1, CPNE1, PRY2, SNAPC5, C1QTNF7, MLST8, INPP5J, GINS1, TSFM, MOBP, KRTAP10-12, BRCA2, PPIAL4E, FLAD1, ZNF214, HYAL3, USP48, ZNF93,
TMEM54, REC8, HOGA1, PUDP, SLC1A7, INHBE, ADGRF2P, RAD51, TRIM43B, TREM2, CDK5RAP2, MBNL3, RPF2, TRIM34, DCXR, PCDHA4, HORMAD1, PKHD1, DLGAP4, CRNN, CLCA4, DCP1B, ATF5, ZNF658, UBOX5,
STATH, CFAP107, MGAT5, PICALM, CFLAR, PIGU, MAGED1, IFTAP, SLC4A9, COLGALT2, TMX4, PKD2L1, SIPA1L1, RAB11FIP3, SP8, LRRC3, EIF3CL, TUSC2, CYREN, CCDC178, IL19, PDCD1LG2, SPARC, KLRK1, HTR2A,
SOX6, SPATS2, ADAMTS8, CCDC185, KRT37, GREB1, MCM8, CELA2A, CLEC17A, RNF43, FAM209B, CBLL1, XXYLT1, GBF1, ANKS6, TAF1B, TNFRSF4, PSMD1, MRPL40, NT5DC3, CNIH2, RNF44, ALG3, MTO1, SNW1,
PIGT, ZNF182, TEX2, PRDM13, VMA21, PRND, RCN3, TFDP2, PDLIM4, KIAA1549L, TEX19, SCN2B, AKAP13, CNIH4, VEGFB, ITGBL1, CDK16, CSHL1, OR51E1, EFNA5, TTC24, PROC, ZNF582, ELOVL2, NFASC,
ZNF275, ABLIM1, SOX30, LBP, CDKL3, IL6R, FCMR, KIR2DL4, KASH5, PCBD1, FAM43B, ATF7IP2, FCGRT, MAGEH1, SPDYA, PI3, ZIM2, PRDX1, MTF1, PRSS23, WASHC1, KRTAP2-4, TMOD1, CYP2C18, CD300LG,
COL10A1, PIP5KL1, ERC1, RPP30, IFNL1, SP110, AUP1, ACP3, HSPB1, CHST10, MCL1, HLA-DOB, CYP3A5, AGBL4, LYZ, AKAP19, CKMT1A, PSMF1, MEN1, HEMGN, EIF3C, HHATL, SGK3, PODNL1, IL36G,
CERKL, SKIC8, APOM, CHIC2, LOC100533997, RUVBL1, ANO10, CFTR, ABCG5, CNDP2, LARS2, KCNJ14, POLD3, TBC1D22B, NAT9, VRK2, METTL13, ARMC5, BEST3, ZNF830, SRRD, CTSZ, NME9, METTL15, SLC39A6,
GPM6A, RBM28, MAPK1IP1L, EVC2, IFI16, LORICRIN, FABP5, GPR68, XDH, TP63, DNMT3B, KCNJ16, FABP4, ANGPTL6, COLQ, RASA3, CCR7, HSP90B1, VCL, MOB2, SLC6A17, DCLK3, GDA, STK24, EMC4,
LRTOMT, GPX7, HNRNPF, NDUFA1, SDHAF3, GPX5, CDHR3, RALGAPA1, PTP4A2, TM4SF5, SARS2, ANO9, TOR3A, ZNF221, PDYN, KRT82, HSBP1L1, MYBPC1, HSD17B3, HMGA2, CDIP1, NAV1, GABRB3, CYP11B2, GPCPD1,
CD1D, SLC26A1, TRIM69, PRSS8, TGM4, DNAJC30, TFF2, ZMYM3, RCC1L, SRSF5, TLX3, SPON2, OTOA, ZNF667, POU2F2, SLC60A2, DDX10, ZNF208, SF1, SUCLG2, LIPT2, FOSL1, LRRC23, BBOF1, RALGAPA2,
CHMP7, BRD1, PYGB, USP39, PLCXD2, CHURC1, ZNF441, TRAIP, RABGGTB, MAMSTR, CCR1, POLR1B, PPIAL4A, SERINC2, DDX20, KIAA0408, SLC35D2, GIPR, ZBTB46, CATSPERG, ACOX1, MBTPS1, GPR34, SLC9C1, PRY,
PWWP3B, RAB27A, CLCN3, RIPK3, HENMT1, DEFA3, S100B, ESPNL, UQCRC1, DSN1, SYNE2, SLC28A2, ASB8, ASPA, ZNRF2, DIABLO, RNF180, PCYT1B, ERBB2, IFT46, TEAD2, ARSA, MSRA, XIAP, SPAG11B,
ADAM22, RFC3, TRIM22, ZNF146, E2F5, TMX3, ERF, ZDHHC16, SAFB2, SASH3, GHDC, ARHGAP24, FAM180B, RPL11, RBM4B, KLRG1, CAMKK2, NRN1L, PHLDB2, TLR4, CENPH, DRAM1, FIMP1, FCRL5, ANGPTL5,
NDE1, KCNAB1, CAPN8, ARRB1, NDST3, CDH13, CSTB, NPC1L1, ZFR2, CD27, C12orf71, IQCF5, CASP10, PCNP, DBP, CLDN19, EXOC7, TRAPPC6B, FOLR3, CYP11A1, EMC1, MKNK2, NOX1, ARMS2, FCRL4,
ISL1, SBF1, ZNF683, OAT, ACTB, FILIP1L, RFPL3, CD69, SLC25A39, PDILT, COL20A1, LUZP4, LRRC57, MTA3, STAC2, LTBP1, LUZP1, ZNF610, RASSF2, PEMT, CSDE1, CALY, MCAT, DHRSX, TIMM17B,
MBD1, IL5RA, IHO1, SPATA45, PSG1, SLC10A6, ZNF839, NOMO3, STAT6, KLK2, UBE2K, UBA7, CALCB, MRM2, GTPBP3, TEPSIN, ACBD7, SERPINA12, LIMS2, ACTL6B, AMMECR1, ARHGEF1, RGS21, TRIM5, ATP6V0D2,
DHX40, ARPP21, ZNF676, AOPEP, ACP1, UBQLNL, LRRC27, UBE2Q1, F2R, CYP19A1, MCCD1, OGA, FZR1, CHUK, DDC, HERC2, UTRN, TREML4, AR, TSC22D4, CD244, PPEF2, TSNAXIP1, AMBRA1, MIA2,
SVIL, FAM170A, SCEL, RAD54L2, ZDHHC4, NASP, EPS15, NXPE3, SSPN, ARHGEF25, CCDC150, MZB1, RNASEH2C, BTN2A2, LDB2, AIRE, COG6, TRPM6, ZP4, SPTA1, SYNE1, UCN, NDUFS8, AGA, NDFIP2,
NINJ1, CD302, OR3A2, PLS1, ZP1, NT5M, PLPP4, PACRG, TMED9, FAM13A, EIF4ENIF1, TNFSF8, TBX6, STAP2, GALNT9, IBA57, STON1-GTF2A1L, SH2D3C, RTL3, SPIN2A, RNASE7, OR52I2, RBM12, PRPSAP1, PAM16,
HYDIN, NSUN5, INSL3, PGLS, CEP192, LMO2, CDKN1B, ACTRT2, FXN, D2HGDH, CLEC4A, RANBP10, ACOT6, SDR9C7, ARL10, LRRC8E, CLDN10, TMEM176B, ZNF573, TAF4B, AK2, IL22, ECE1, ATP5F1A, DNAI4,
TRIM6, SMAD3, CCSER2, FAAP20, ISG20, ABCB6, KCNJ13, GABRG2, AQP9, LTK, MRPL52, ZBTB20, ANGEL2, C12orf42, CYTH4, HBZ, CLEC12A, FAN1, GNL3, PPIL2, CCNB2, STRA6, HECW1, CPN2, FLJ44635,
LAGE3, C14orf119, GPR148, SLC35B1, SMN1, WIPI2, ARMC2, ELSPBP1, ADH7, SLC27A4, POTEE, CDA, CSH2, HERPUD2, HTATSF1, TM2D3, CAPNS1, ATP10B, MOB1A, GINS4, CSE1L, CD63, DEFA1B, NDUFA12, PTCRA,
RHOH, ACTL9, SLC9A6, RGS1, CTSG, FXYD2, ALYREF, CARF, NPEPL1, PCED1B, RFX8, ASB1, MFSD2A, PPIAL4D, SMARCD3, OSBPL1A, TTC1, NANOS3, P2RY14, FOXE3, DLST, MRPL42, ZNF655
